# SETDB1 (SET domain bifurcated histone lysine methyltransferase 1)

Organism: Homo sapiens
Source: ChEA3 tissue library, all tissues
Content: genes co-expressed with the factor in samples of this tissue

Co-expressed genes (300):
ACIN1, MCM3AP, SRRM2, KDM5C, NUP210, TRRAP, SMG5, SNRNP200, INPPL1, PBX2, GCN1, BLTP2, KDM2A, PRPF8, PRRC2A, SMARCD1, EEF2, WASH5P, SMARCD2, NUMA1, BRD2, TRAPPC10, UBR4, KDM3B, DDX17,
CHD4, KMT2B, USP19, UBR5, ANAPC2, ADAR, PIP5K1A, HUWE1, CNOT1, SRCAP, ILF3, HNRNPL, POLE, UBTF, MAML1, GTF2I, LDB1, EML3, SYMPK, DIDO1, SP1, PHF12, EIF3B, CMTR1, NSD1,
CLASRP, DENND4B, DDX42, PRRC2B, DCAF15, INTS3, NOP9, DNM2, SF1, PLCG1, EP400, LENG8, POM121, APH1A, BAZ2A, HNRNPUL1, MED12, MTOR, USP32, ATXN2L, AKT1, CERS2, ASXL1, DHX38, CPSF7,
U2AF2, GAK, AKAP8L, PCNX3, ZNF687, CPSF1, CHD3, HDGF, HTT, EHMT1, CCAR2, BTAF1, TAOK2, PIEZO1, CAD, LMNB1, NUP205, ARHGEF2, CUL9, DDX39B, ZNF316, DCAF8, TMEM63A, RNF169, SUPT6H,
NUP153, RNF40, MAN2C1, MTA1, INTS1, BAG6, SEC16A, GRK6, RCC2, EIF4B, UPF1, SNRNP70, SUGP2, CNOT3, DDX23, ZNF646, NR2C2, TYK2, TAF15, GANAB, TRIM28, HCFC1, GTF3C1, GRK2, MOGS,
UBAP2L, KHNYN, ZNF609, XPO1, PRKDC, CABIN1, SF3B3, WDR6, FBRS, URB1, MED13L, MAZ, LRCH4, NBEAL2, MTA2, RP11-488L18.4, WDR26, RGL2, ATXN7L3, CREBBP, PREX1, XAB2, DUS1L, PTBP1, DDB1,
FUS, KDM2B, NEURL4, PI4KB, CSNK1G2, PHRF1, STRN4, SRRT, TMC6, SEC24C, CICP14, PAXBP1, PRR12, SBF1, ZNF592, TCF3, TCF20, TEP1, RPL7A, DDX11, KAT2A, SPG11, INCENP, NSUN5P1, HNRNPU,
SETD1A, REPIN1, EXOC7, CHERP, TRIP12, EIF4G1, TNRC18, FBXL19, ZBTB12, SEPTIN9, BAZ1B, ZBED6, NUFIP2, RBM33, DHX37, SLC38A10, SFPQ, ABCA7, SCRIB, NSD2, HIRA, TAF1C, CBX2, PRPF19, SMG7,
SGSM2, MED13, UBA1, ATP13A1, PPP1R15B, PYGO2, TMEM259, NPLOC4, DIAPH1, NDOR1, PKN1, JRK, EIF3C, ZNF217, ANKRD52, DHX34, PAN2, PKD1P1, CDK5RAP2, TPR, ZBTB40, ARHGAP4, ERF, RPL4, ANAPC1,
AXIN1, TAF5L, AHCTF1, FAM193B, ZC3H11A, TSSK5P, CICP16, TTLL3, NCOA3, EEF1G, PPP6R1, CLK2, CSDE1, GGA3, MLLT6, RNF44, ARAP1, RARA, ENGASE, TASOR2, ARID1A, MGRN1, TEPSIN, SMCR8, CSK,
LRPPRC, ULK1, RAI1, LSM14B, MEN1, OGT, PRCC, KPNB1, CTDSP1, MAN1B1, TOP2B, SND1, DHX9, ABCB8, STAT6, MYO9B, USP24, NOP53, BRAT1, LRRC14, ZSWIM8, RUSF1, SMPD4, VARS1, TET3,
ARHGEF11, DVL3, NUP188, CKAP5, HEATR1, UGGT1, KHSRP, GLYR1, EEF1D, GSE1, HNRNPK, SF3B1, MDC1, ZNF276, ARHGEF1, CCDC71, SMG1, WNK1, SART1, BIRC6, TRABD, RALGAPB, CRTC2, SKIC2, XPO5
